Organism: Schizosaccharomyces pombe
Source: PomBase single-locus phenotype annotations

Genes whose perturbation gives this phenotype (8):
- byr2 (MAP kinase kinase kinase Byr2): byr2delta (deletion, reporter gene assay) PMID:24147005
- gpa1 (G-protein alpha subunit): gpa1-G242A (amino_acid_mutation, Not assayed or wild type, reporter gene assay) PMID:15659165
- mam2 (pheromone p-factor receptor Mam2): mam2-Q55L (amino_acid_mutation, Not assayed or wild type, reporter gene assay) PMID:25157670; mam2delta (deletion, reporter gene assay) PMID:22500108; mam2delta (deletion, reporter gene assay) PMID:15659165
- map2 (P-factor pheromone Map2): map2-P-factordeltaLeu (partial_amino_acid_deletion, Not assayed or wild type, reporter gene assay) PMID:22500108
- pyp2 (protein tyrosine phosphatase Pyp2): pyp2delta (deletion, reporter gene assay) PMID:23843946
- ras1 (GTPase Ras1): ras1delta (deletion, reporter gene assay) PMID:23447405
- rum1 (CDK inhibitor Rum1): rum1delta (deletion, reporter gene assay) PMID:23843946
- tsc1 (Rheb GAP, hamartin Tsc1): tsc1delta (deletion, reporter gene assay) PMID:12136010

Phenotype: abolished transcriptional response to pheromone
A conjugation phenotype in which regulation of transcription in response to mating pheromone is abolished.
Identifier: FYPO:0001141
Synonyms: abolished regulation of transcription from RNA polymerase II promoter by pheromones; transcriptional response to pheromone abolished
Parent terms: is a abnormal transcriptional response to pheromone
